Organism: Homo sapiens
Source: Gene Ontology annotations
Aspect: biological process
Evidence codes: IBA biological aspect of ancestor; IDA direct assay; IEA electronic annotation; IGI genetic interaction; ISS sequence or structural similarity

Genes annotated directly (7):
- NOL3 (nucleolar protein 3): involved in, ISS
- ENO1 (enolase 1): involved in, IDA (occurs in cardiac myoblast) PMID:15459207; IGI with UniProtKB:Q01986 (occurs in cardiac myoblast; happens during cellular response to hypoxia) PMID:15459207
- MAP2K1 (mitogen-activated protein kinase kinase 1): involved in, IEA
- HYOU1 (hypoxia up-regulated 1): involved in, IDA PMID:10037731; IBA
- PIK3CB (phosphatidylinositol-4,5-bisphosphate 3-kinase catalytic subunit beta): involved in, IEA
- PINK1 (PTEN induced kinase 1): involved in, IEA
- TMBIM6 (transmembrane BAX inhibitor motif containing 6): involved in, IDA PMID:21075086

GO term: negative regulation of hypoxia-induced intrinsic apoptotic signaling pathway
Any process that stops, prevents or reduces the frequency, rate or extent of hypoxia-induced intrinsic apoptotic signaling pathway.
Identifier: GO:1903298
Synonyms: down regulation of intrinsic apoptotic signaling pathway in response to hypoxia; down-regulation of intrinsic apoptotic signaling pathway in response to hypoxia; downregulation of intrinsic apoptotic signaling pathway in response to hypoxia; negative regulation of hypoxic stress-induced intrinsic apoptotic signaling pathway; negative regulation of intrinsic apoptotic signaling pathway in response to hypoxia
Parent terms: is a negative regulation of cellular response to hypoxia; is a regulation of hypoxia-induced intrinsic apoptotic signaling pathway; is a negative regulation of intrinsic apoptotic signaling pathway
Regulates: negatively regulates intrinsic apoptotic signaling pathway in response to hypoxia
